RAC2 (Homo sapiens): relations recorded in curated interaction databases

RAC2 interacts with AAAS (BioGRID) [PMID 31871319]; ABCB10 (BioGRID) [PMID 31871319]; ABCB7 (BioGRID) [PMID 31871319]; ABCC1 (BioGRID) [PMID 31871319]; ABCC5 (BioGRID) [PMID 31871319]; ABCD3 (BioGRID) [PMID 31871319]; ABCE1 (BioGRID) [PMID 31871319]; ABI1 (BioGRID) [PMID 31871319]; ABI2 (BioGRID) [PMID 31871319]; ABL2 (BioGRID) [PMID 31871319]; ACBD3 (BioGRID) [PMID 31871319]; ACBD5 (BioGRID) [PMID 31871319]; ACE2 (BioGRID) [PMID 36057605]; ACSL3 (BioGRID) [PMID 31871319]; ACTB (BioGRID/HPRD) [PMID 11027608]; ADAM22 (IntAct/BioGRID) [PMID 21988832]; ADCY9 (BioGRID) [PMID 31871319]; ADD1 (BioGRID) [PMID 31871319]; ADD3 (BioGRID) [PMID 31871319]; ADGRG6 (BioGRID) [PMID 31871319]; ADGRL1 (BioGRID) [PMID 31871319]; ADGRL2 (BioGRID) [PMID 31871319]; AFG3L2 (IntAct/BioGRID) [PMID 21900206, 31871319]; AGAP2 (BioGRID) [PMID 22453919]; AHCYL1 (BioGRID) [PMID 31871319].
RAC2 interacts with AKAP1 (BioGRID) [PMID 31871319]; AKAP12 (BioGRID) [PMID 31871319]; ALDH3A2 (BioGRID) [PMID 31871319]; ALPL (BioGRID) [PMID 31871319]; AMIGO2 (BioGRID) [PMID 31871319]; ANKLE2 (BioGRID) [PMID 31871319]; ANO6 (BioGRID) [PMID 31871319]; ANTXR1 (BioGRID) [PMID 31871319]; AP2B1 (BioGRID) [PMID 31871319]; ARFGEF2 (BioGRID) [PMID 31871319]; ARFIP2 (BIND/IntAct/BioGRID/HPRD) [PMID 11346801, 32296183]; ARHGAP1 (BioGRID) [PMID 31871319]; ARHGAP21 (BioGRID) [PMID 31871319]; ARHGAP32 (BioGRID) [PMID 31871319]; ARHGAP35 (BioGRID) [PMID 31871319]; ARHGAP39 (BioGRID) [PMID 31871319]; ARHGAP42 (BioGRID) [PMID 31871319]; ARHGDIA (BIND/BioGRID/HPRD) [PMID 9490022, 11368848, 11513578]; ARHGDIB (BIND/IntAct/BioGRID) [PMID 10655614]; ARHGEF40 (BioGRID) [PMID 31871319]; ARHGEF6 (BioGRID) [PMID 31871319]; ARHGEF7 (BioGRID) [PMID 31871319]; ARL13B (BioGRID) [PMID 31871319]; ARL6IP5 (BioGRID) [PMID 31871319]; ARL8B (BioGRID) [PMID 31871319].
RAC2 interacts with ARMCX3 (BioGRID) [PMID 31871319]; ATAD1 (BioGRID) [PMID 31871319]; ATP11A (BioGRID) [PMID 31871319]; ATP13A3 (BioGRID) [PMID 31871319]; ATP1A1 (BioGRID) [PMID 31871319]; ATP1B1 (BioGRID) [PMID 31871319]; ATP1B3 (BioGRID) [PMID 31871319]; ATP2B1 (BioGRID) [PMID 31871319]; ATP6AP1 (BioGRID) [PMID 31871319]; ATP6AP2 (BioGRID) [PMID 31871319]; ATP6V0A1 (BioGRID) [PMID 31871319]; ATP6V1F (BioGRID) [PMID 31871319]; AUP1 (BioGRID) [PMID 31871319]; AURKA (BioGRID) [PMID 32989298]; B2M (BioGRID) [PMID 31871319]; BAIAP2 (BioGRID) [PMID 31871319]; BAIAP2L1 (BioGRID) [PMID 31871319]; BASP1 (BioGRID) [PMID 31871319]; BCAP31 (BioGRID) [PMID 31871319]; BET1 (BioGRID) [PMID 31871319]; BLOC1S2 (BioGRID) [PMID 31871319]; BLTP1 (BioGRID) [PMID 31871319]; BMI1 (IntAct) [PMID 34316702]; BMPR2 (BioGRID) [PMID 31871319]; BNIP3 (BioGRID) [PMID 33961781].
RAC2 interacts with BRK1 (BioGRID) [PMID 31871319]; BSG (BioGRID) [PMID 31871319]; C1QBP (BioGRID) [PMID 31871319]; C2CD2 (BioGRID) [PMID 31871319]; C2CD5 (BioGRID) [PMID 31871319]; CABLES1 (BioGRID) [PMID 31871319]; CALM1 (BioGRID) [PMID 31871319]; CALM2 (BioGRID) [PMID 31871319]; CALM3 (BioGRID) [PMID 31871319]; CANX (BioGRID) [PMID 31871319]; CARMIL1 (BioGRID) [PMID 31871319]; CASK (BioGRID) [PMID 31871319]; CAV1 (BioGRID) [PMID 31871319]; CAVIN1 (BioGRID) [PMID 31871319]; CBARP (BioGRID) [PMID 31871319]; CCDC115 (BioGRID) [PMID 31871319]; CCDC47 (BioGRID) [PMID 31871319]; CCDC88A (BioGRID) [PMID 31871319]; CD44 (BioGRID) [PMID 31871319]; CD81 (BioGRID) [PMID 23463506]; CD99 (BioGRID) [PMID 31871319]; CDC42 (BioGRID/HPRD) [PMID 9748241, 31871319]; CDC42BPA (BioGRID) [PMID 31871319]; CDC42BPB (BioGRID) [PMID 31871319]; CDC42EP1 (BioGRID) [PMID 31871319].
RAC2 interacts with CDC42EP4 (BioGRID) [PMID 31871319]; CDH2 (BioGRID) [PMID 31871319]; CDK5 (BioGRID) [PMID 31871319]; CDKAL1 (BioGRID) [PMID 31871319]; CDKN2A (BioGRID) [PMID 31871319]; CEMIP2 (BioGRID) [PMID 31871319]; CERS2 (BioGRID) [PMID 31871319]; CFTR (IntAct/BioGRID) [PMID 26618866]; CHCHD3 (BioGRID) [PMID 31871319]; CHGB (IntAct/BioGRID) [PMID 21900206]; CISD1 (BioGRID) [PMID 31871319]; CISD2 (BioGRID) [PMID 31871319]; CKAP4 (BioGRID) [PMID 31871319]; CLCC1 (BioGRID) [PMID 31871319]; CLCN7 (BioGRID) [PMID 31871319]; CLDN3 (BioGRID) [PMID 31871319]; CLTC (BioGRID) [PMID 31871319]; CNNM3 (BioGRID) [PMID 31871319]; CPD (BioGRID) [PMID 31871319]; CPNE8 (BioGRID) [PMID 31871319]; CSNK1G3 (BioGRID) [PMID 31871319]; CTDSP1 (BioGRID) [PMID 31871319]; CTNNA1 (BioGRID) [PMID 31871319]; CTNNAL1 (BioGRID) [PMID 31871319]; CTNNB1 (BioGRID) [PMID 31871319].
RAC2 interacts with CTNND1 (BioGRID) [PMID 31871319]; CUL1 (BioGRID/HPRD) [PMID 11445862]; CXADR (BioGRID) [PMID 31871319]; CXCR4 (BioGRID) [PMID 31871319]; CYB5B (BioGRID) [PMID 31871319]; CYB5R3 (BioGRID) [PMID 31871319]; CYBB (IntAct) [PMID 22366891]; CYFIP1 (BioGRID) [PMID 31871319]; CYFIP2 (BioGRID) [PMID 31871319]; CYP1B1 (BioGRID) [PMID 31871319]; DAAM1 (BioGRID) [PMID 31871319]; DAB2 (BioGRID) [PMID 31871319]; DAB2IP (BioGRID) [PMID 31871319]; DAG1 (BioGRID) [PMID 31871319]; DBN1 (BioGRID) [PMID 31871319]; DCBLD1 (BioGRID) [PMID 31871319]; DDOST (BioGRID) [PMID 31871319]; DDRGK1 (BioGRID) [PMID 31871319]; DDX18 (BioGRID) [PMID 31871319]; DDX47 (BioGRID) [PMID 31871319]; DDX50 (BioGRID) [PMID 31871319]; DDX52 (BioGRID) [PMID 31871319]; DDX54 (BioGRID) [PMID 31871319]; DDX56 (BioGRID) [PMID 31871319]; DEF6 (BIND/BioGRID) [PMID 15023524].
RAC2 interacts with DEPDC1B (BioGRID) [PMID 31871319]; DHCR7 (BioGRID) [PMID 31871319]; DHRS7B (BioGRID) [PMID 31871319]; DIAPH2 (BioGRID) [PMID 31871319]; DIAPH3 (BioGRID) [PMID 31871319]; DIRAS1 (BioGRID) [PMID 33961781]; DLG1 (BioGRID) [PMID 31871319]; DNAJC1 (BioGRID) [PMID 31871319]; DOCK1 (IntAct/BioGRID) [PMID 28514442, 33961781]; DOCK11 (BioGRID) [PMID 31871319]; DOCK2 (IntAct/DIP/BioGRID/HPRD) [PMID 10559471, 14737186]; DOCK5 (BioGRID) [PMID 33961781]; DOCK9 (BioGRID) [PMID 31871319]; DSC2 (BioGRID) [PMID 31871319]; DSG2 (BioGRID) [PMID 31871319]; DST (BioGRID) [PMID 31871319]; DTX3 (BioGRID) [PMID 33403043]; EFNB1 (BioGRID) [PMID 31871319]; EFR3A (BioGRID) [PMID 31871319]; EGFR (BioGRID) [PMID 31871319]; EHBP1 (BioGRID) [PMID 31871319]; EHD1 (BioGRID) [PMID 31871319]; EHD2 (BioGRID) [PMID 31871319]; EIF2AK3 (BioGRID) [PMID 31871319]; ELMO1 (DIP) [PMID 14737186].
RAC2 interacts with ELMO2 (IntAct/BioGRID) [PMID 28514442, 33961781]; ELMO3 (BioGRID) [PMID 33961781]; ELOVL1 (BioGRID) [PMID 31871319]; EMC1 (BioGRID) [PMID 31871319]; EMC10 (BioGRID) [PMID 31871319]; EMC2 (BioGRID) [PMID 31871319]; EMC3 (BioGRID) [PMID 31871319]; EMC7 (BioGRID) [PMID 31871319]; EMC8 (BioGRID) [PMID 31871319]; EMD (BioGRID) [PMID 31871319]; EPB41L1 (BioGRID) [PMID 31871319]; EPB41L5 (BioGRID) [PMID 31871319]; EPHA2 (BioGRID) [PMID 31871319]; EPHA5 (BioGRID) [PMID 31871319]; EPHA7 (BioGRID) [PMID 31871319]; EPHB4 (BioGRID) [PMID 31871319]; ERBIN (BioGRID) [PMID 31871319]; ESYT1 (BioGRID) [PMID 31871319]; ESYT2 (BioGRID) [PMID 31871319]; ETF1 (BioGRID) [PMID 31871319]; EXD2 (BioGRID) [PMID 31871319]; EZH2 (BioGRID) [PMID 36517590]; FADS1 (BioGRID) [PMID 31871319]; FADS3 (BioGRID) [PMID 31871319]; FAF2 (BioGRID) [PMID 31871319].
RAC2 interacts with FAM131B (BioGRID) [PMID 31871319]; FAM171A1 (BioGRID) [PMID 31871319]; FAM234A (BioGRID) [PMID 31871319]; FAM234B (BioGRID) [PMID 31871319]; FAM83B (BioGRID) [PMID 31871319]; FAM91A1 (BioGRID) [PMID 31871319]; FANCD2 (BioGRID) [PMID 31180492]; FARP1 (BioGRID) [PMID 31871319]; FARSB (BioGRID) [PMID 31871319]; FAT1 (BioGRID) [PMID 31871319]; FBL (BioGRID) [PMID 31871319]; FBXO6 (BioGRID) [PMID 22268729]; FCHO2 (BioGRID) [PMID 31871319]; FERMT2 (BioGRID) [PMID 31871319]; FHAD1 (BioGRID) [PMID 31871319]; FHOD1 (BioGRID) [PMID 18786395]; FKBP8 (BioGRID) [PMID 31871319]; FLOT1 (BioGRID) [PMID 31871319]; FLOT2 (BioGRID) [PMID 31871319]; FLRT2 (BioGRID) [PMID 31871319]; FLVCR1 (BioGRID) [PMID 31871319]; FMNL1 (BioGRID) [PMID 31871319]; FMNL3 (BioGRID) [PMID 31871319]; FNDC3A (BioGRID) [PMID 31871319]; FRS2 (BioGRID) [PMID 31871319].
RAC2 interacts with FYN (BioGRID) [PMID 31871319]; FZD6 (BioGRID) [PMID 31871319]; FZR1 (BioGRID) [PMID 33306668]; GANAB (BioGRID) [PMID 31871319]; GARRE1 (BioGRID) [PMID 31871319]; GDI1 (HPRD) [PMID 9490022]; GIT1 (BioGRID) [PMID 31871319]; GIT2 (BioGRID) [PMID 31871319]; GJA1 (BioGRID) [PMID 31871319]; GLUD2 (BioGRID) [PMID 31871319]; GNB4 (BioGRID) [PMID 31871319]; GOLGA4 (BioGRID) [PMID 31871319]; GOLGA5 (BioGRID) [PMID 31871319]; GOLGB1 (BioGRID) [PMID 31871319]; GORASP2 (BioGRID) [PMID 31871319]; GOSR2 (BioGRID) [PMID 31871319]; GPAT4 (BioGRID) [PMID 31871319]; GPRC5A (BioGRID) [PMID 31871319]; GPRIN1 (BioGRID) [PMID 31871319]; GRWD1 (BioGRID) [PMID 31871319]; H2AZ2 (BioGRID) [PMID 31871319]; HACD2 (BioGRID) [PMID 31871319]; HACD3 (BioGRID) [PMID 31871319]; HDAC10 (IntAct/BioGRID) [PMID 23752268]; HDAC7 (IntAct/BioGRID) [PMID 32296183].
RAC2 interacts with HK1 (BioGRID) [PMID 31871319]; HLA-A (BioGRID) [PMID 31871319]; HLA-B (BioGRID) [PMID 31871319]; HLA-C (BioGRID) [PMID 31871319]; HM13 (BioGRID) [PMID 31871319]; HMOX2 (BioGRID) [PMID 31871319]; HNRNPCL1 (BioGRID) [PMID 33961781]; HPRT1 (BioGRID) [PMID 31871319]; HTT (BioGRID) [PMID 31871319]; ICMT (BioGRID/HPRD) [PMID 9614111]; IGF2R (BioGRID) [PMID 31871319]; IGSF3 (BioGRID) [PMID 31871319]; IL6ST (BioGRID) [PMID 31871319]; IMMT (BioGRID) [PMID 31871319]; INF2 (BioGRID) [PMID 31871319]; INTS1 (BioGRID) [PMID 31871319]; IQGAP1 (BioGRID) [PMID 31871319]; ITCH (BioGRID) [PMID 31871319]; ITGA1 (BioGRID) [PMID 31871319]; ITGA4 (BioGRID) [PMID 22623428]; ITGA5 (BioGRID) [PMID 31871319]; ITGA6 (BioGRID) [PMID 31871319]; ITGAV (BioGRID) [PMID 31871319]; ITGB1 (BioGRID) [PMID 31871319]; ITGB5 (BioGRID) [PMID 31871319].
RAC2 interacts with ITPR1 (BioGRID) [PMID 31871319]; ITPR3 (BioGRID) [PMID 31871319]; JAG1 (BioGRID) [PMID 31871319]; JPH1 (BioGRID) [PMID 31871319]; JUP (BioGRID) [PMID 31871319]; KANK2 (BioGRID) [PMID 31871319]; KCNJ12 (BioGRID) [PMID 31871319]; KIAA0319L (BioGRID) [PMID 31871319]; KIDINS220 (BioGRID) [PMID 31871319]; KIF14 (BioGRID) [PMID 31586073]; KIF26B (BioGRID) [PMID 31871319]; KIRREL1 (BioGRID) [PMID 31871319]; KLK10 (BioGRID) [PMID 33961781]; KPNA1 (BioGRID) [PMID 31871319]; KRAS (BioGRID) [PMID 31871319]; KRIT1 (BioGRID) [PMID 31871319]; KTN1 (BioGRID) [PMID 31871319]; LAMTOR1 (BioGRID) [PMID 31871319]; LAMTOR2 (BioGRID) [PMID 31871319]; LAMTOR5 (BioGRID) [PMID 31871319]; LANCL2 (BioGRID) [PMID 31871319]; LBR (BioGRID) [PMID 31871319]; LEMD3 (BioGRID) [PMID 31871319]; LGALS1 (BioGRID) [PMID 31871319]; LLGL1 (BioGRID) [PMID 31871319].
RAC2 interacts with LMAN1 (BioGRID) [PMID 31871319]; LMNB1 (BioGRID) [PMID 31871319]; LMNB2 (BioGRID) [PMID 31871319]; LNPEP (BioGRID) [PMID 31871319]; LONP1 (BioGRID) [PMID 31871319]; LRP5 (BioGRID) [PMID 31871319]; LRRC59 (BioGRID) [PMID 31871319]; LRRC8A (BioGRID) [PMID 31871319]; LSR (BioGRID) [PMID 31871319]; LYN (BioGRID) [PMID 31871319]; MACF1 (BioGRID) [PMID 31871319]; MACO1 (BioGRID) [PMID 31871319]; MAGT1 (BioGRID) [PMID 31871319]; MAP3K11 (BioGRID) [PMID 31871319]; MAP4K4 (BioGRID) [PMID 31871319]; MARCKS (BioGRID) [PMID 31871319]; MARCKSL1 (BioGRID) [PMID 31871319]; MARK2 (BioGRID) [PMID 31871319]; MARK3 (BioGRID) [PMID 31871319]; MAVS (BioGRID) [PMID 31871319]; MAX (BIND) [PMID 12808131]; MBOAT7 (BioGRID) [PMID 31871319]; MCAM (BioGRID) [PMID 31871319]; MCTP2 (BioGRID) [PMID 31871319]; MCU (BioGRID) [PMID 31871319].
RAC2 interacts with MELK (BioGRID) [PMID 31871319]; MFF (BioGRID) [PMID 31871319]; MIGA1 (BioGRID) [PMID 31871319]; MINK1 (BioGRID) [PMID 31871319]; MOSPD2 (BioGRID) [PMID 31871319]; MPP7 (BioGRID) [PMID 31871319]; MPZL1 (BioGRID) [PMID 31871319]; MRC2 (BioGRID) [PMID 31871319]; MRPL16 (BioGRID) [PMID 31871319]; MRPS5 (BioGRID) [PMID 31871319]; MSRB2 (BioGRID) [PMID 35831314]; MTARC1 (BioGRID) [PMID 31871319]; MTARC2 (BioGRID) [PMID 31871319]; MTDH (BioGRID) [PMID 31871319]; MTMR1 (BioGRID) [PMID 31871319]; MTOR (BioGRID) [PMID 31871319]; MTPAP (BioGRID) [PMID 31871319]; MUC13 (BioGRID) [PMID 31871319]; MYC (BIND) [PMID 12808131]; MYO18A (BioGRID) [PMID 31871319]; MYO18B (BioGRID) [PMID 31871319]; MYO19 (BioGRID) [PMID 31871319]; MYO1B (BioGRID) [PMID 31871319]; MYO1C (BioGRID) [PMID 31871319]; MYO1E (BioGRID) [PMID 31871319].
RAC2 interacts with MYO6 (BioGRID) [PMID 31871319]; MYOF (BioGRID) [PMID 31871319]; NAPA (BioGRID) [PMID 31871319]; NCF2 (IntAct/BioGRID/HPRD) [PMID 8550629, 9624165, 9642115, 11090627]; NCKAP1 (BioGRID) [PMID 31871319]; NCLN (BioGRID) [PMID 31871319]; NDC1 (BioGRID) [PMID 31871319]; NDUFA5 (BioGRID) [PMID 31871319]; NDUFS1 (BioGRID) [PMID 31871319]; NDUFV1 (BioGRID) [PMID 31871319]; NECTIN2 (BioGRID) [PMID 31871319]; NECTIN3 (BioGRID) [PMID 31871319]; NF2 (BioGRID) [PMID 31871319]; NHLRC2 (BioGRID) [PMID 30397336]; NHS (BioGRID) [PMID 31871319]; NHSL3 (BioGRID) [PMID 31871319]; NISCH (BioGRID) [PMID 31871319]; NOL6 (BioGRID) [PMID 31871319]; NOS2 (BioGRID/HPRD) [PMID 11457725]; NOTCH1 (BioGRID) [PMID 31871319]; NOTCH2 (BioGRID) [PMID 31871319]; NOXA1 (HPRD) [PMID 12716910]; NR2C2 (BioGRID) [PMID 30463901]; NSDHL (BioGRID) [PMID 31871319]; NUMB (BioGRID) [PMID 31871319].
RAC2 interacts with NUP155 (BioGRID) [PMID 31871319]; NUP205 (BioGRID) [PMID 31871319]; NUP42 (BioGRID) [PMID 31871319]; NUS1 (BioGRID) [PMID 31871319]; OCIAD1 (BioGRID) [PMID 31871319]; OCLN (BioGRID) [PMID 31871319]; OLR1 (BioGRID) [PMID 31871319]; OSBPL10 (BioGRID) [PMID 31871319]; OSBPL11 (BioGRID) [PMID 31871319]; OSBPL3 (BioGRID) [PMID 31871319]; OSBPL8 (BioGRID) [PMID 31871319]; OSBPL9 (BioGRID) [PMID 31871319]; PAK1 (IntAct) [PMID 14521508]; PAK2 (BioGRID) [PMID 12176041, 31871319]; PAK4 (BioGRID) [PMID 31871319]; PALD1 (BioGRID) [PMID 31871319]; PALM (BioGRID) [PMID 31871319]; PALM2AKAP2 (BioGRID) [PMID 31871319]; PANX1 (BioGRID) [PMID 31871319]; PARD3 (BioGRID) [PMID 31871319]; PARK7 (BioGRID) [PMID 31871319]; PARVA (BioGRID) [PMID 31871319]; PCDH17 (BioGRID) [PMID 31871319]; PCDH7 (BioGRID) [PMID 31871319]; PCYT1A (BioGRID) [PMID 31871319].
RAC2 interacts with PDE3A (BioGRID) [PMID 31871319]; PDE3B (BioGRID) [PMID 31871319]; PDE8A (BioGRID) [PMID 31871319]; PDGFRB (BioGRID) [PMID 31871319]; PDHX (BioGRID) [PMID 31871319]; PDS5B (BioGRID) [PMID 31871319]; PDXDC1 (BioGRID) [PMID 31871319]; PDZD11 (BioGRID) [PMID 31871319]; PDZD8 (BioGRID) [PMID 31871319]; PEAK1 (BioGRID) [PMID 31871319]; PFN2 (BioGRID) [PMID 31871319]; PGRMC2 (BioGRID) [PMID 31871319]; PHACTR4 (BioGRID) [PMID 31871319]; PHB1 (BioGRID) [PMID 31871319]; PHLDB2 (BioGRID) [PMID 31871319]; PI4KA (BioGRID) [PMID 31871319]; PICALM (BioGRID) [PMID 31871319]; PIGS (BioGRID) [PMID 31871319]; PIGU (BioGRID) [PMID 31871319]; PIK3C2A (BioGRID) [PMID 31871319]; PIK3R1 (BioGRID) [PMID 31871319]; PIK3R2 (BioGRID) [PMID 31871319]; PIP5K1A (BioGRID) [PMID 31871319]; PKHD1 (BioGRID) [PMID 31871319]; PKN2 (BioGRID) [PMID 31871319].
RAC2 interacts with PKP3 (BioGRID) [PMID 31871319]; PKP4 (BioGRID) [PMID 31871319]; PLCB3 (BioGRID) [PMID 31871319]; PLCB4 (BioGRID) [PMID 31871319]; PLD1 (BioGRID) [PMID 31871319]; PLD2 (IntAct/DIP) [PMID 22106281]; PLEKHA2 (BioGRID) [PMID 19786618]; PLEKHA5 (BioGRID) [PMID 31871319]; PLEKHG3 (BioGRID) [PMID 31871319]; PLEKHG4 (BioGRID) [PMID 31871319]; PLXNA1 (BioGRID) [PMID 31871319]; PLXNB2 (BioGRID) [PMID 31871319]; PODXL (BioGRID) [PMID 31871319]; POR (BioGRID) [PMID 31871319]; POTEE (BioGRID) [PMID 31871319]; PPA1 (BioGRID) [PMID 31871319]; PPAN (BioGRID) [PMID 31871319]; PPFIA1 (BioGRID) [PMID 31871319]; PPFIBP1 (BioGRID) [PMID 31871319]; PPIA (BioGRID) [PMID 31871319]; PPIL1 (BioGRID) [PMID 35831314]; PPP1R9A (BioGRID) [PMID 31871319]; PRDX1 (BioGRID) [PMID 31871319]; PRDX2 (BioGRID) [PMID 31871319]; PREB (BioGRID) [PMID 31871319].
RAC2 interacts with PRKACB (BioGRID) [PMID 31871319]; PRKCI (BioGRID) [PMID 31871319]; PRORP (BioGRID) [PMID 31871319]; PSD3 (BioGRID) [PMID 31871319]; PSMD1 (BioGRID) [PMID 31871319]; PTDSS1 (BioGRID) [PMID 31871319]; PTPN1 (BioGRID) [PMID 31871319]; PTPN2 (BioGRID) [PMID 31871319]; PTPRF (BioGRID) [PMID 31871319]; PTPRJ (BioGRID) [PMID 31871319]; QSER1 (BioGRID) [PMID 31871319]; RAB11A (BioGRID) [PMID 31871319]; RAB11FIP1 (BioGRID) [PMID 31871319]; RAB11FIP5 (BioGRID) [PMID 31871319]; RAB1A (BioGRID) [PMID 31871319]; RAB23 (BioGRID) [PMID 31871319]; RAB2A (BioGRID) [PMID 31871319]; RAB32 (BioGRID) [PMID 31871319]; RAB35 (BioGRID) [PMID 31871319]; RAB5C (BioGRID) [PMID 31871319]; RAB7A (BioGRID) [PMID 31871319]; RAB8A (BioGRID) [PMID 31871319]; RAB9A (BioGRID) [PMID 31871319]; RABL3 (BioGRID) [PMID 31871319]; RAC1 (BioGRID) [PMID 33961781].
RAC2 interacts with RAC3 (IntAct/BioGRID) [PMID 28514442, 33961781]; RAP1B (BioGRID) [PMID 31871319]; RAP1GDS1 (IntAct/BioGRID) [PMID 28514442, 33961781]; RAP2C (BioGRID) [PMID 31871319]; RASA3 (BioGRID) [PMID 31871319]; RASAL2 (BioGRID) [PMID 31871319]; RBM15 (BioGRID) [PMID 31871319]; RDX (BioGRID) [PMID 31871319]; RELL1 (BioGRID) [PMID 31871319]; RHOA (BioGRID) [PMID 31871319]; RICTOR (BioGRID) [PMID 31871319]; RINT1 (BioGRID) [PMID 31871319]; RMDN3 (BioGRID) [PMID 31871319]; ROCK1 (BioGRID) [PMID 31871319]; ROR2 (BioGRID) [PMID 31871319]; RPN1 (BioGRID) [PMID 31871319]; RPN2 (BioGRID) [PMID 31871319]; RPUSD3 (BioGRID) [PMID 31871319]; RRAS2 (BioGRID) [PMID 31871319]; RRBP1 (BioGRID) [PMID 31871319]; RTKN (HPRD) [PMID 12516569]; RTN3 (BioGRID) [PMID 31871319]; RUFY1 (BioGRID) [PMID 31871319]; SBF1 (BioGRID) [PMID 31871319]; SCAMP1 (BioGRID) [PMID 31871319].
RAC2 interacts with SCAMP3 (BioGRID) [PMID 31871319]; SCARB1 (BioGRID) [PMID 31871319]; SCD (BioGRID) [PMID 31871319]; SCFD1 (BioGRID) [PMID 31871319]; SCRIB (BioGRID) [PMID 31871319]; SDC2 (BioGRID) [PMID 31871319]; SDCBP (BioGRID) [PMID 31871319]; SEC14L2 (BioGRID) [PMID 35831314]; SEC22B (BioGRID) [PMID 31871319]; SEC23IP (BioGRID) [PMID 31871319]; SENP1 (BioGRID) [PMID 31871319]; SENP2 (BioGRID) [PMID 31871319]; SFXN3 (BioGRID) [PMID 31871319]; SH3BP4 (BioGRID) [PMID 31871319]; SHKBP1 (BioGRID) [PMID 31871319]; SLC11A2 (BioGRID) [PMID 31871319]; SLC12A2 (BioGRID) [PMID 31871319]; SLC12A4 (BioGRID) [PMID 31871319]; SLC12A7 (BioGRID) [PMID 31871319]; SLC16A1 (BioGRID) [PMID 31871319]; SLC16A3 (BioGRID) [PMID 31871319]; SLC16A7 (BioGRID) [PMID 31871319]; SLC19A1 (BioGRID) [PMID 31871319]; SLC1A3 (BioGRID) [PMID 31871319]; SLC1A5 (BioGRID) [PMID 31871319].
RAC2 interacts with SLC20A2 (BioGRID) [PMID 31871319]; SLC22A4 (BioGRID) [PMID 31871319]; SLC25A1 (BioGRID) [PMID 31871319]; SLC25A11 (BioGRID) [PMID 31871319]; SLC29A1 (BioGRID) [PMID 31871319]; SLC2A1 (BioGRID) [PMID 31871319]; SLC2A14 (BioGRID) [PMID 31871319]; SLC30A1 (BioGRID) [PMID 31871319]; SLC30A5 (BioGRID) [PMID 31871319]; SLC33A1 (BioGRID) [PMID 31871319]; SLC38A1 (BioGRID) [PMID 31871319]; SLC38A2 (BioGRID) [PMID 31871319]; SLC39A10 (BioGRID) [PMID 31871319]; SLC39A14 (BioGRID) [PMID 31871319]; SLC39A6 (BioGRID) [PMID 31871319]; SLC39A7 (BioGRID) [PMID 31871319]; SLC3A2 (BioGRID) [PMID 31871319]; SLC4A7 (BioGRID) [PMID 31871319]; SLC6A15 (BioGRID) [PMID 31871319]; SLC6A6 (BioGRID) [PMID 31871319]; SLC6A8 (BioGRID) [PMID 31871319]; SLC7A1 (BioGRID) [PMID 31871319]; SLC7A11 (BioGRID) [PMID 31871319]; SLC7A2 (BioGRID) [PMID 31871319]; SLC7A5 (BioGRID) [PMID 31871319].
RAC2 interacts with SLC9A1 (BioGRID) [PMID 31871319]; SLCO3A1 (BioGRID) [PMID 31871319]; SLITRK4 (BioGRID) [PMID 31871319]; SLITRK5 (BioGRID) [PMID 31871319]; SMAD1 (BIND/HPRD) [PMID 15761153]; SMAD4 (BIND/HPRD) [PMID 15761153]; SMPD4 (BioGRID) [PMID 31871319]; SNAP23 (BioGRID) [PMID 31871319]; SNAP29 (BioGRID) [PMID 31871319]; SNRPN (BioGRID) [PMID 31871319]; SNTB2 (BioGRID) [PMID 31871319]; SNX29 (BioGRID) [PMID 31871319]; SOAT1 (BioGRID) [PMID 31871319]; SPCS1 (BioGRID) [PMID 31871319]; SPCS2 (BioGRID) [PMID 31871319]; SPCS3 (BioGRID) [PMID 31871319]; SPECC1 (BioGRID) [PMID 31871319]; SPTAN1 (BioGRID) [PMID 31871319]; SPTBN1 (BioGRID) [PMID 31871319]; SRP9 (BioGRID) [PMID 31871319]; SRPRA (BioGRID) [PMID 31871319]; SRPRB (BioGRID) [PMID 31871319]; SSR1 (BioGRID) [PMID 31871319]; STBD1 (BioGRID) [PMID 31871319]; STEAP3 (BioGRID) [PMID 31871319].
RAC2 interacts with STIM1 (BioGRID) [PMID 31871319]; STIM2 (BioGRID) [PMID 31871319]; STK11IP (BioGRID) [PMID 31871319]; STOM (BioGRID) [PMID 31871319]; STON2 (BioGRID) [PMID 31871319]; STT3A (BioGRID) [PMID 31871319]; STT3B (BioGRID) [PMID 31871319]; STX10 (BioGRID) [PMID 31871319]; STX12 (BioGRID) [PMID 31871319]; STX16 (BioGRID) [PMID 31871319]; STX18 (BioGRID) [PMID 31871319]; STX4 (BioGRID) [PMID 31871319]; STX5 (BioGRID) [PMID 31871319]; STX6 (BioGRID) [PMID 31871319]; STX7 (BioGRID) [PMID 31871319]; STX8 (BioGRID) [PMID 31871319]; STXBP3 (BioGRID) [PMID 31871319]; SUN1 (BioGRID) [PMID 31871319]; SUN2 (BioGRID) [PMID 31871319]; SWAP70 (BioGRID) [PMID 31871319]; SYAP1 (BioGRID) [PMID 31871319]; SYDE1 (BioGRID) [PMID 31871319]; SYNE1 (BioGRID) [PMID 31871319]; SYNE2 (BioGRID) [PMID 31871319]; TACC1 (BioGRID) [PMID 31871319].
RAC2 interacts with TAF1 (BIND) [PMID 12808131]; TAOK3 (BioGRID) [PMID 31871319]; TBC1D5 (BioGRID) [PMID 31871319]; TBL2 (BioGRID) [PMID 31871319]; TENM3 (BioGRID) [PMID 31871319]; TFB1M (BioGRID) [PMID 31871319]; TFRC (BioGRID) [PMID 31871319]; THEM6 (BioGRID) [PMID 31871319]; TLN2 (BioGRID) [PMID 31871319]; TM9SF3 (BioGRID) [PMID 31871319]; TMEM109 (BioGRID) [PMID 31871319]; TMEM131 (BioGRID) [PMID 31871319]; TMEM184B (BioGRID) [PMID 31871319]; TMEM209 (BioGRID) [PMID 31871319]; TMEM214 (BioGRID) [PMID 31871319]; TMEM237 (BioGRID) [PMID 31871319]; TMEM87A (BioGRID) [PMID 31871319]; TMEM9 (BioGRID) [PMID 31871319]; TMF1 (BioGRID) [PMID 31871319]; TMPO (BioGRID) [PMID 31871319]; TNFAIP8L2 (IntAct/DIP) [PMID 22949657]; TNFRSF10A (BioGRID) [PMID 31871319]; TNFRSF10B (BioGRID) [PMID 31871319]; TNS3 (BioGRID) [PMID 31871319]; TOMM40 (BioGRID) [PMID 31871319].
RAC2 interacts with TOR1AIP1 (BioGRID) [PMID 31871319]; TOR1AIP2 (BioGRID) [PMID 31871319]; TRAF7 (BioGRID) [PMID 34215617]; TRIM67 (BioGRID) [PMID 36215168]; TRIP11 (BioGRID) [PMID 31871319]; TRMT10C (BioGRID) [PMID 31871319]; TRPM7 (BioGRID) [PMID 31871319]; TYW1 (BioGRID) [PMID 31871319]; U2AF2 (BioGRID) [PMID 26641092]; UBA1 (BioGRID) [PMID 31871319]; UBE2J1 (BioGRID) [PMID 31871319]; UBXN4 (BioGRID) [PMID 31871319]; UFL1 (BioGRID) [PMID 31871319]; UQCRC1 (BioGRID) [PMID 31871319]; USE1 (BioGRID) [PMID 31871319]; USP19 (HPRD) [PMID 15023524]; USP5 (BioGRID) [PMID 31871319]; USP6NL (BioGRID) [PMID 31871319]; USP9X (BioGRID) [PMID 31871319]; UTP20 (BioGRID) [PMID 31871319]; UTRN (BioGRID) [PMID 31871319]; VAMP2 (BioGRID) [PMID 31871319]; VAMP3 (BioGRID) [PMID 31871319]; VAMP7 (BioGRID) [PMID 31871319]; VANGL1 (BioGRID) [PMID 31871319].
RAC2 interacts with VANGL2 (BioGRID) [PMID 31871319]; VAPA (BioGRID) [PMID 31871319]; VAPB (BioGRID) [PMID 31871319]; VASN (BioGRID) [PMID 31871319]; VCAM1 (IntAct/BioGRID) [PMID 19738201, 22623428]; VCP (BioGRID) [PMID 31871319]; VEZT (BioGRID) [PMID 31871319]; VMA21 (BioGRID) [PMID 31871319]; VMP1 (BioGRID) [PMID 31871319]; VPS13A (BioGRID) [PMID 31871319]; VPS13B (BioGRID) [PMID 31871319]; VPS13D (BioGRID) [PMID 31871319]; VPS45 (BioGRID) [PMID 31871319]; VRK2 (BioGRID) [PMID 31871319]; VTI1B (BioGRID) [PMID 31871319]; WAS (IntAct) [PMID 14521508]; WASF1 (BioGRID) [PMID 31871319]; WASF2 (BioGRID) [PMID 31871319]; WDR11 (BioGRID) [PMID 31871319]; WDR45 (BioGRID) [PMID 31871319]; WDR6 (BioGRID) [PMID 31871319]; WWP2 (BioGRID) [PMID 31871319]; XIAP (IntAct) [PMID 22117219]; XPR1 (BioGRID) [PMID 31871319]; YES1 (BioGRID) [PMID 31871319].
RAC2 interacts with YIPF5 (BioGRID) [PMID 31871319]; YKT6 (BioGRID) [PMID 31871319]; YWHAG (BioGRID) [PMID 31871319]; ZC3HAV1 (BioGRID) [PMID 31871319]; ZDHHC20 (BioGRID) [PMID 31871319]; ZDHHC5 (BioGRID) [PMID 31871319]; ZDHHC8 (BioGRID) [PMID 31871319]; ZFYVE16 (BioGRID) [PMID 31871319]; ZW10 (BioGRID) [PMID 31871319].
RAC2 is affected by FAD(3-) (IntAct) [PMID 14681455, 16326715, 24598074, 27048830].
RAC2 is in a complex with CYBA (IntAct) [PMID 14681455, 16326715, 24598074, 27048830]; CYBB (IntAct) [PMID 14681455, 16326715, 24598074, 27048830]; NCF1 (IntAct) [PMID 14681455, 16326715, 24598074, 27048830]; NCF2 (IntAct) [PMID 14681455, 16326715, 24598074, 27048830]; NCF4 (IntAct) [PMID 14681455, 16326715, 24598074, 27048830].